# CSNK2B

Organism: Homo sapiens
Source: miEAA, NPInter mature

microRNAs (47):
hsa-miR-205-3p, hsa-miR-1260b, hsa-miR-548x-3p, hsa-miR-302a-3p, hsa-miR-4326, hsa-miR-182-3p, hsa-miR-188-3p, hsa-miR-485-3p, hsa-miR-23a-3p, hsa-miR-138-2-3p, hsa-miR-197-3p, hsa-miR-1182, hsa-miR-1306-3p, hsa-miR-548d-3p, hsa-miR-138-1-3p, hsa-miR-1293, hsa-miR-1197, hsa-miR-218-1-3p, hsa-miR-23b-3p, hsa-miR-145-3p, hsa-miR-3128, hsa-miR-302d-3p, hsa-miR-32-3p, hsa-miR-1260a, hsa-miR-326,
hsa-miR-548e-3p, hsa-miR-1224-3p, hsa-miR-22-3p, hsa-miR-3142, hsa-miR-608, hsa-miR-532-3p, hsa-miR-488-3p, hsa-miR-302b-3p, hsa-miR-1229-3p, hsa-miR-494-3p, hsa-miR-665, hsa-miR-570-3p, hsa-miR-4301, hsa-miR-296-3p, hsa-miR-376a-3p, hsa-miR-335-3p, hsa-miR-501-3p, hsa-miR-4258, hsa-miR-1279, hsa-miR-934, hsa-miR-363-3p, hsa-miR-483-3p
